# visceral heterotaxy

Organism: Caenorhabditis elegans
Source: Alliance of Genome Resources disease annotations
Evidence codes: IEA electronic annotation

A physical disorder characterized by the abnormal distribution of the major visceral organs within the chest and abdomen.

Associated genes (18):
- psme-4 (Proteasome activator complex subunit 4): implicated via orthology, IEA based on Psme4 (Mmu)
- obr-2 (Oxysterol binding protein;Oxysterol-binding protein): implicated via orthology, IEA based on osbpl1a (Dre)
- T28B8.4 (Proteasome activator complex subunit 4): implicated via orthology, IEA based on Psme4 (Mmu)
- ref-2 (Zinc finger transcription factor ref-2): implicated via orthology, IEA based on Zic3 (Mmu), zic3 (Dre)
- mks-6 (C2 domain-containing protein): implicated via orthology, IEA based on Cc2d2a (Mmu)
- T28B8.3 (DUF3437 domain-containing protein;Proteasome activator complex subunit 4 C-terminal domain-containing protein): implicated via orthology, IEA based on Psme4 (Mmu)
- ccct-1 (Coiled-coil and C2 domain-containing protein 1-like): implicated via orthology, IEA based on cc2d1a (Dre)
- kpc-1 (Furin-like protease kpc-1): implicated via orthology, IEA based on Pcsk5 (Mmu)
- daf-4 (Cell surface receptor daf-4;Serine/threonine-protein kinase receptor;receptor protein serine/threonine kinase): implicated via orthology, IEA based on ACVR2B (Hsa), Acvr2b (Mmu)
- bcc-1 (SAM domain-containing protein): implicated via orthology, IEA based on Bicc1 (Mmu)
- acl-3 (Tafazzin family protein): implicated via orthology, IEA based on tafazzin (Dre)
- cox-5A (Cytochrome c oxidase subunit 5A, mitochondrial): implicated via orthology, IEA based on cox5aa (Dre)
- mks-3 (Meckelin): implicated via orthology, IEA based on Tmem67 (Mmu)
- apb-1 (AP complex subunit beta): implicated via orthology, IEA based on Ap1b1 (Mmu)
- slt-1 (Slit homolog 1 protein): implicated via orthology, IEA based on Slit2 (Mmu)
- daf-19 (RFX-like transcription factor daf-19): implicated via orthology, IEA based on Rfx3 (Mmu)
- phka-1 (Phosphorylase b kinase regulatory subunit;putative phosphorylase b kinase regulatory subunit alpha): implicated via orthology, IEA based on phka2 (Dre)
- ift-74 (Intraflagellar transport protein 74 homolog): implicated via orthology, IEA based on Ift74 (Mmu)

Further genes annotated to more specific terms (2):
dbl-1, zmp-2

Identifier: DOID:0050545
Synonyms: asplenia syndrome; asplenia syndromes; asplenia with cardiovascular anomalies; bilateral right-sidedness sequence; heterotaxia; heterotaxia syndrome
Parent terms: is a physical disorder; is a congenital heart disease; is a syndrome; is a splenic disease; is a Multiple Abnormalities
Child terms with annotated genes: visceral heterotaxy 1 (1); visceral heterotaxy 4 (1); right atrial isomerism (2); visceral heterotaxy 5 (2); Visceroatrial Heterotaxy, Autosomal Recessive (1)
